ZNF254 (zinc finger protein 254)
Homo sapiens, ChEA3, GTEx co-expression library

Content: the 300 genes whose expression follows the factor's most closely across GTEx samples

Co-expressed genes (300):
ZNF182, ZNF606, EPM2AIP1, PSMA3-AS1, MSANTD2, TDRP, ZNF226, FMR1, LUC7L, USP49, ZNF140, ZNF486, ZNF506, RAD51-AS1, GOLGA8A, RBM39, TBL1XR1, PCED1A, ZNF334, SLC26A7, OFD1, PAPOLG, KMT5B, PRTG, HHEX,
WDR72, EPOR, PRPF3, PABPC1L, DDX17, ZNF83, THAP9-AS1, ZNF776, POLI, RMST, PNISR, TIA1, RGL3, TSHR, CEP95, LPCAT2, LCN12, PSMC3, GOLGA8B, ZNF737, CCDC57, SLC5A8, HOOK3, NHLRC3, URAHP,
APTR, IVD, NKX2-1-AS1, CCNL2, ECHDC2, MRNIP, ODF2L, NKX2-1, TTC14, RSRP1, PAXBP1, TMEM234, KLF3-AS1, E2F5, LIPG, RPL32P3, CCNT2, TMEM41B, PBX4, TG, GOLGA8M, BAZ2B, MTF2, TRIM52, ZNF90,
IYD, ZNF43, MALAT1, LRP5L, KIN, PAX8, WDR59, CCDC124, INPP5J, NKTR, PSMB6, SRSF5, ZNF518A, CREBZF, GLCCI1, CDK3, IFT25, THUMPD3-AS1, MHENCR, ARID4B, ZMYM6, RPTOR, TTC17, ANKRA2, ZNF493,
CRYGN, ZNF76, PDCL3, ZNF682, ZFP14, EPB41L5, ZNF804B, ZNF814, WDR27, ZMAT1, DMTF1, TMEM147-AS1, RBM5, CHD6, AHSA2P, ITM2B, FOXE1, SALL4, HNRNPA3, TYW5, KLHL14, RECQL5, GATAD1, ZRANB2, ZNF875,
LRRC75B, ANKRD49, TSR3, ZBED2, SLC26A4, NUTF2, SYNE4, ZNF841, LINC01508, NINL, MTERF4, TPMT, ACTR1A, ENOSF1, MED23, PNN, ALOX12P2, CDRT4, PKHD1L1, PDAP1, LINC01571, PUF60, SFTA3, THOC1, KCNJ16,
SDHAP2, MAPK8, PHF20L1, SEC24B-AS1, SLC12A8, AKAP17A, MBIP, C9orf72, PLEKHH1, UBE3C, WBP1, KRABD5, EOLA2-DT, PSMD1, SH3BP5-AS1, TMEM50B, PRKX, ZNF678, IKZF5, ZNF451, ZNF418, PLA2G6, ZNF211, HIRA, ZNF862,
SRSF1, COL23A1, CDK13, PAN2, PATZ1, NSUN6, RASA2, RNF170, TMED4, SALL1, ZNF767P, ZBED5, ATP13A4, PSMD4, C10orf95-AS1, CPSF6, CPQ, KHDC4, ZNF160, ZNF789, ABCF2, ING5, ARGLU1, CLK2, PRPSAP1,
PAN3, ADCY10P1, LINC01089, ZNF680, TRMT9B, N4BP2L1, SORD, SETD5, POGZ, LNCNEF, MIR3907, RCBTB1, ZNF587, HYCC2, ANKZF1, IFT140, ZNF780B, ZNF75A, PDE8B, TMEM260, SPG7, PPP6R3, FUBP1, LINC02036, ZNF721,
SLC25A29, MZF1, ZNF497, ZNF274, BCLAF1, RRAGA, ZNF148, CDK5RAP3, KCNC3, DNAJC3-DT, ARRDC3, SDC2, POLM, ZNF12, USP5, CEP57, LINC01806, ARHGAP8, MFSD8, SNF8, PARP8, CLK1, TIMM22, ZNF417, ENTREP1,
DNAAF4, WDR6, HEMK1, ZFAND2B, LINC00896, CLUL1, CLN5, ZNF780A, CDK10, SRSF11, TRA2A, ZNF114, VEGFA, ZNF135, C16orf89, ZNF207, PLEKHG4B, ACBD6, DNAJB6, SLC16A11, ABCD4, SNX1, ZNF141, PHKA2, CSGALNACT1,
MBD6, OSGEP, NPHP3, GGA2, STUB1, ZNF443, DIO1, GRK1, FAM76B, KATNIP, METTL3, CHKB, EOLA1-DT, IMP4, NEIL1, SREK1, PSMD8, BCL7B, ACP6, ZNF626, FAM111A, PSMB5, CCDC191, PSMD2, ZNF439
